Organism: Mus musculus
Source: Alliance of Genome Resources disease annotations
Evidence codes: IEA electronic annotation

Associated genes (1):
- Tspoap1 (TSPO associated protein 1): implicated via orthology, IEA based on TSPOAP1 (Hsa)

Disease: dystonia 22, juvenile-onset
A dystonia characterized by progressive, generalized dystonia associated with cognitive decline and cerebellar atrophy on brain imaging that has material basis in homozygous loss-of-function mutation in the TSPOAP1 gene (610764) on chromosome 17q22.
Identifier: DOID:0060966
Synonyms: DYT22JO
Parent terms: is a autosomal recessive disease; is a dystonia
